# MAGI1

Organism: Homo sapiens
Source: miEAA, NPInter mature

microRNAs (11):
hsa-miR-371a-3p, hsa-miR-548t-5p, hsa-miR-4297, hsa-miR-943, hsa-miR-635, hsa-miR-324-3p, hsa-miR-548g-3p, hsa-miR-2052, hsa-miR-452-3p, hsa-miR-106b-3p, hsa-miR-636
